Organism: Saccharomyces cerevisiae S288C
Source: Saccharomyces Genome Database phenotype annotations

Genes whose perturbation gives this phenotype (10):
- SFC1 (Sfc1p): null, classical genetics PMID:28404662
- MMF1 (isoleucine biosynthesis protein MMF1): null, classical genetics PMID:34559917
- HEM1 (5-aminolevulinate synthase): null, classical genetics PMID:32265272
- ORT1 (Ort1p): null, classical genetics PMID:28404662
- GLY1 (threonine aldolase GLY1): null, classical genetics, heme content reduced by 75% PMID:26821380
- MTM1 (Mtm1p): null, classical genetics PMID:28404662
- HEM25 (Hem25p): null, classical genetics, heme content reduced by 50%; restored by the addition of glycine or 5-aminolevulinic acid (5-ALA) PMID:26821380; null, classical genetics, mitochondrial heme levels are significantly decreased PMID:27476175; null, classical genetics PMID:28404662
- FLX1 (flavin adenine dinucleotide transporter FLX1): null, classical genetics PMID:28404662
- PET8 (Pet8p): null, classical genetics PMID:28404662
- MCX1 (Mcx1p): null, classical genetics, 2-fold reduction in heme accumulation that is rescued by supplementation with 5-aminolevulinic acid PMID:25957689; reduction of function, classical genetics, 3-fold reduction in heme accumulation that is rescued by supplementation with 5-aminolevulinic acid PMID:25957689

Phenotype: chemical compound accumulation: decreased (heme)
Parent terms: is a chemical compound accumulation: decreased
